# abnormal motor neuron morphology

Organism: Rattus norvegicus
Source: Rat Genome Database, Mammalian Phenotype annotations

any structural anomaly of cells that innervate an effector (muscle or glandular) tissue and are responsible for transmission of motor impulses

Genes whose perturbation gives this phenotype (1):
- Gla (galactosidase, alpha): PMID:34541380

Further genes annotated to more specific terms (1):
- Atm (ATM serine/threonine kinase)

Identifier: MP:0000937
Synonyms: abnormal motoneuron morphology
Parent terms: is a abnormal neuron morphology; is a abnormal spinal cord grey matter morphology
Child terms with annotated genes: decreased motor neuron number (1)
